negative regulation of B cell proliferation
Gallus gallus, Gene Ontology annotations

Any process that stops, prevents or reduces the rate or extent of B cell proliferation.

Identifier: GO:0030889
Synonyms: down regulation of B cell proliferation; down-regulation of B cell proliferation; downregulation of B cell proliferation; negative regulation of B lymphocyte proliferation; negative regulation of B-cell proliferation; negative regulation of B-lymphocyte proliferation
Parent terms: is a regulation of B cell proliferation; is a negative regulation of lymphocyte proliferation; is a negative regulation of B cell activation
Regulates: negatively regulates B cell proliferation
Aspect: biological process
Evidence codes: IBA biological aspect of ancestor; IEA electronic annotation

Genes annotated directly (4):
- TNFRSF21 (TNF receptor superfamily member 21): involved in, IBA; IEA
- TNFRSF13B (TNF receptor superfamily member 13B): involved in, IBA
- RC3H1 (ring finger and CCCH-type domains 1): involved in, IEA
- ATM (ATM serine/threonine kinase): involved in, IEA
